# Splenopancreatic fusion

Organism: Homo sapiens
Source: Human Phenotype Ontology gene annotations

Fusion of the pancreatic tail and spleen.

Genes with this phenotype in their diseases (1):
- SETBP1 (SET binding protein 1): Schinzel-Giedion midface retraction syndrome (OMIM:269150, very rare)

Identifier: HP:0032075
Parent terms: is a Abnormal pancreas morphology; is a Abnormal spleen morphology
